Organism: Caenorhabditis elegans
Source: Alliance of Genome Resources curated wild-type expression

Genes expressed here (1):
- lin-29 (C2H2-type domain-containing protein;Zinc finger transcription factor lin-29): (Nematoda Life Stage, immunohistochemistry) PMID:9986728

Structure: R5L_hyp
male tail seam cell, R5 left.
Identifier: WBbt:0008051
Parent terms: is a R5_hyp
